Organism: Rattus norvegicus
Source: Rat Genome Database, Mammalian Phenotype annotations

Genes whose perturbation gives this phenotype (1):
- Gla (galactosidase, alpha): PMID:29563343; PMID:34320241; PMID:34541380

Further genes annotated to more specific terms (1):
- Slc9a6 (solute carrier family 9 member A6)

Phenotype: abnormal glycosphingolipid level
any anomaly in the concentrations of glycosphingolipids, a subtype of glycolipids containing the amino alcohol sphingosine, in the body
Identifier: MP:0020194
Parent terms: is a abnormal sphingolipid level
Child terms with annotated genes: abnormal acidic glycosphingolipid level (1)
